GO term: positive regulation of interleukin-6-mediated signaling pathway
Species: Homo sapiens
Database: Gene Ontology annotations
Description: Any process that increases the rate, frequency or extent of an interleukin-6-mediated signaling pathway.
Identifier: GO:0070105
Synonyms: positive regulation of IL-6-mediated signaling pathway; positive regulation of interleukin-6-mediated signalling pathway
Parent terms: is a positive regulation of cytokine-mediated signaling pathway; is a regulation of interleukin-6-mediated signaling pathway
Regulates: positively regulates interleukin-6-mediated signaling pathway
Aspect: biological process
Evidence codes: IBA biological aspect of ancestor; IDA direct assay; IEA electronic annotation; IMP mutant phenotype

Genes annotated directly (3):
- C1QTNF4 (C1q and TNF related 4): involved in, IDA PMID:21658842; IBA
- GFI1 (growth factor independent 1 transcriptional repressor): involved in, IDA PMID:11060035
- RIPK1 (receptor interacting serine/threonine kinase 1): involved in, IMP PMID:31827280; IEA
